GAD Gene-Disease Associations
Organism: Homo sapiens
Source: Harmonizome
Gene-disease associations curated from genetic association studies

asthma; allergic disease: CD14
  disease cluster belonging to disease group immune (Genetic Association Database)
lymphoma, t-cell, cutaneous; lymphoma, t-cell, peripheral; skin neoplasms: ABCB1, CYP3A4, CYP3A5, SLCO1B3
  disease cluster belonging to disease group cancer (Genetic Association Database)
iron overload: HAMP, HFE, HJV, SLC40A1
gram neg. septic shock: TLR4
  disease cluster belonging to disease group infection (Genetic Association Database)
risperidone treatment response: HTR2A
  disease cluster belonging to disease group other (Genetic Association Database)
pancreatitis, acute: CCL2
  disease cluster belonging to disease group immune (Genetic Association Database)
carcinoma, medullary; multiple endocrine neoplasia type 2a; thyroid neoplasms: RET
  disease cluster belonging to disease group cancer (Genetic Association Database)
disease models, animal; ichthyosiform erythroderma, congenital: TGM1
  disease cluster belonging to disease group unknown (Genetic Association Database)
cicatrization; kidney diseases; recurrence; urinary tract infection; urinary tract infections; vesico-ureteral reflux; vesicoureteral reflux: ACE, AGTR1
  disease cluster belonging to disease group unknown (Genetic Association Database)
elliptocytosis, hereditary: SLC4A1
leukemia, myelomonocytic, chronic; myelodysplastic syndromes: ASXL1
  disease cluster belonging to disease group cancer (Genetic Association Database)
chronic renal failure; focal segmental glomsclerosis; glomerulosclerosis, focal segmental; kidney failure, chronic; proteinuria: ACE
  disease cluster belonging to disease group unknown (Genetic Association Database)
postoperative systemic inflammatory reaction: IL6
  disease cluster belonging to disease group immune (Genetic Association Database)
lung injury after cardiopulmonary bypass: NFKB1
  disease cluster belonging to disease group cardiovascular (Genetic Association Database)
diabetes mellitus type ii; diabetes mellitus, type 2; wolfram syndrome: FTO
  disease cluster belonging to disease group metabolic (Genetic Association Database)
chronic lymphocytic leukemia; leukemia, experimental; leukemia, lymphocytic, chronic, b-cell: MDM2
  disease cluster belonging to disease group cancer (Genetic Association Database)
alveolar bone loss; periodontal attachment loss; tooth loss: VDR
  disease cluster belonging to disease group unknown (Genetic Association Database)
testosterone; epitestosterone; follicle stimulating homone; luteinizing homone; sex horomone binding globulin: LHB
  disease cluster belonging to disease group metabolic (Genetic Association Database)
biliary calculi; carcinoma; gallbladder neoplasm; gallbladder neoplasms; gallstones: DNMT3B
  disease cluster belonging to disease group cancer (Genetic Association Database)
polymyalgia rheumatica; recurrence: IL6
  disease cluster belonging to disease group unknown (Genetic Association Database)
fatty liver; hepatitis c, chronic; insulin resistance: IL10, IL6, LEPR, TGFB1
  disease cluster belonging to disease group metabolic (Genetic Association Database)
atopy; ige levels: STAT6
  disease cluster belonging to disease group immune (Genetic Association Database)
asthma smokers: ADRB2
  disease cluster belonging to disease group immune (Genetic Association Database)
aortic diseases; calcinosis: VKORC1
  disease cluster belonging to disease group cardiovascular (Genetic Association Database)
blood coagulation disorders, inherited; hypertension, pulmonary; pulmonary embolism: FGB
  disease cluster belonging to disease group hematological (Genetic Association Database)
prostate-specific antigen: CLPTM1L, HNF1B, KLK3, MSMB
  disease cluster belonging to disease group normalvariation (Genetic Association Database)
carcinoma, hepatocellular; lcc - liver cell carcinoma; liver cirrhosis: HFE
  disease cluster belonging to disease group cancer (Genetic Association Database)
cardiomyopathy, dilated; dcm - dilated cardiomyopathy; death, sudden, cardiac; sudden cardiac death: TNNI3
  disease cluster belonging to disease group cardiovascular (Genetic Association Database)
cutaneous neonatal lupus: HLA-DQB1, HLA-DRB1, TNF
  disease cluster belonging to disease group immune (Genetic Association Database)
coronary artery disease; death, sudden; myocardial infarction: PTGS2
  disease cluster belonging to disease group cardiovascular (Genetic Association Database)
